Organism: Homo sapiens
Source: Enrichr library Elsevier Pathway Collection
Set type: genes taking part in a curated pathway
Resource: http://www.transgene.ru/disease-pathways/

Genes (36):
- AATF (apoptosis antagonizing transcription factor)
- AMER1 (APC membrane recruitment protein 1)
- APC (APC regulator of Wnt signaling pathway)
- AXIN1 (axin 1)
- AXIN2 (axin 2)
- CDC73 (cell division cycle 73)
- CDH1 (cadherin 1)
- CSNK1A1 (casein kinase 1 alpha 1)
- CTNNA1 (catenin alpha 1)
- CTNNA2 (catenin alpha 2)
- CTNNA3 (catenin alpha 3)
- CTNNB1 (catenin beta 1)
- DKK1 (dickkopf Wnt signaling pathway inhibitor 1)
- DVL1 (dishevelled segment polarity protein 1)
- DVL2 (dishevelled segment polarity protein 2)
- DVL3 (dishevelled segment polarity protein 3)
- FAF1 (Fas associated factor 1)
- FAT1 (FAT atypical cadherin 1)
- FOS (Fos proto-oncogene, AP-1 transcription factor subunit)
- GBP1 (guanylate binding protein 1)
- GPC3 (glypican 3)
- GSK3B (glycogen synthase kinase 3 beta)
- JUN (Jun proto-oncogene, AP-1 transcription factor subunit)
- LEF1 (lymphoid enhancer binding factor 1)
- LRP5 (LDL receptor related protein 5)
- LRP6 (LDL receptor related protein 6)
- MYC (MYC proto-oncogene, bHLH transcription factor)
- PAWR (pro-apoptotic WT1 regulator)
- SFRP1 (secreted frizzled related protein 1)
- SFRP2 (secreted frizzled related protein 2)
- SFRP4 (secreted frizzled related protein 4)
- SFRP5 (secreted frizzled related protein 5)
- ST7L (suppression of tumorigenicity 7 like)
- TCF4 (transcription factor 4)
- WIF1 (Wnt inhibitory factor 1)
- WT1 (WT1 transcription factor)

Gene set: WNT Signaling Activation by Blocking of Tumor Suppressors
